Organism: Salmonella enterica Typhimurium LT2
Source: iModulonDB, dataset core
Method: independent component analysis of an RNA expression compendium
Expression variance explained: 0.11%

Member genes:
- pagP (STM0628): PhoPQ-activated gene [Cell wall/membrane/envelope biogenesis]
- aroA (STM0978): 3-enolpyruvylshikimate-5-phosphate synthetase [Amino acid transport and metabolism]
- STM1328: putative outer membrane protein [Function unknown]
- STM2245: putative outer membrane protein [Function unknown]

iModulon: unchar-7 iModulon
Category: Uncharacterized
